GO term: calcium ion transport from cytosol to endoplasmic reticulum
Species: Canis lupus familiaris
Database: Gene Ontology annotations
Description: The directed movement of calcium ion from cytosol to endoplasmic reticulum.
Identifier: GO:1903515
Parent terms: is a cytosol to endoplasmic reticulum transport; is a calcium ion transmembrane transport
Aspect: biological process
Evidence codes: ISS sequence or structural similarity

Genes annotated directly (1):
- ATP2A2 (ATPase sarcoplasmic/endoplasmic reticulum Ca2+ transporting 2): involved in, ISS
